Organism: Homo sapiens
Source: miEAA, TransmiR Transcription factors precursor

microRNAs (521):
hsa-mir-5572, hsa-mir-6790, hsa-mir-579, hsa-mir-4441, hsa-mir-6737, hsa-mir-3689d-1, hsa-mir-1290, hsa-mir-2278, hsa-mir-6879, hsa-mir-6797, hsa-mir-6764, hsa-mir-4523, hsa-mir-6125, hsa-mir-30c-1, hsa-mir-3180-4, hsa-mir-766, hsa-mir-940, hsa-mir-614, hsa-mir-4506, hsa-mir-3912, hsa-mir-6832, hsa-mir-3655, hsa-mir-320a, hsa-mir-544b, hsa-mir-3180-2,
hsa-mir-6079, hsa-mir-6831, hsa-mir-19a, hsa-mir-2277, hsa-mir-4659a, hsa-mir-4666a, hsa-mir-3942, hsa-mir-6757, hsa-mir-1915, hsa-mir-5682, hsa-mir-6731, hsa-mir-16-2, hsa-mir-637, hsa-mir-760, hsa-mir-6873, hsa-mir-4317, hsa-mir-4425, hsa-mir-6842, hsa-mir-1302-10, hsa-mir-6741, hsa-mir-1303, hsa-mir-3909, hsa-mir-33b, hsa-mir-4651, hsa-mir-6508,
hsa-mir-3121, hsa-mir-3910-2, hsa-mir-7-1, hsa-mir-3140, hsa-mir-3678, hsa-mir-4483, hsa-mir-6784, hsa-mir-137, hsa-mir-6841, hsa-mir-3648-2, hsa-mir-4520-2, hsa-mir-7706, hsa-mir-6755, hsa-mir-3153, hsa-mir-6794, hsa-mir-22, hsa-mir-564, hsa-mir-7703, hsa-mir-3677, hsa-mir-6856, hsa-mir-6889, hsa-mir-1184-1, hsa-mir-3908, hsa-mir-4312, hsa-mir-6766,
hsa-mir-1908, hsa-mir-3184, hsa-mir-6729, hsa-mir-6883, hsa-mir-6783, hsa-mir-628, hsa-mir-342, hsa-mir-6727, hsa-mir-6884, hsa-mir-569, hsa-mir-30c-2, hsa-mir-3613, hsa-mir-502, hsa-let-7d, hsa-mir-181d, hsa-mir-4434, hsa-mir-6789, hsa-mir-3614, hsa-mir-6777, hsa-mir-5009, hsa-mir-568, hsa-mir-942, hsa-mir-499a, hsa-mir-3689d-2, hsa-mir-6885,
hsa-mir-3651, hsa-mir-500a, hsa-mir-19b-1, hsa-mir-4730, hsa-mir-4745, hsa-mir-922, hsa-mir-1248, hsa-mir-4470, hsa-mir-6878, hsa-mir-4289, hsa-mir-5187, hsa-mir-548b, hsa-mir-591, hsa-mir-1255b-2, hsa-mir-4496, hsa-mir-548s, hsa-mir-935, hsa-mir-6836, hsa-mir-6721, hsa-mir-4467, hsa-mir-92a-1, hsa-mir-548bb, hsa-mir-2355, hsa-mir-5692c-2, hsa-mir-657,
hsa-mir-1271, hsa-mir-6735, hsa-mir-4645, hsa-mir-6886, hsa-mir-8086, hsa-mir-4660, hsa-mir-4779, hsa-mir-4727, hsa-mir-6821, hsa-mir-30e, hsa-mir-3163, hsa-mir-4453, hsa-mir-3177, hsa-mir-660, hsa-mir-500b, hsa-mir-5787, hsa-mir-3652, hsa-mir-6785, hsa-mir-4712, hsa-mir-4326, hsa-mir-3173, hsa-mir-7111, hsa-mir-4756, hsa-mir-647, hsa-let-7f-1,
hsa-mir-6812, hsa-mir-23b, hsa-mir-3975, hsa-mir-6515, hsa-mir-6728, hsa-mir-630, hsa-mir-612, hsa-mir-185, hsa-mir-1225, hsa-mir-6804, hsa-mir-4999, hsa-mir-2861, hsa-mir-6780b, hsa-mir-6512, hsa-mir-454, hsa-mir-6752, hsa-mir-6778, hsa-mir-4784, hsa-mir-338, hsa-mir-1302-11, hsa-mir-4674, hsa-mir-9718, hsa-mir-5090, hsa-mir-1250, hsa-mir-3175,
hsa-mir-5582, hsa-mir-1288, hsa-mir-3144, hsa-mir-5091, hsa-mir-3162, hsa-mir-5696, hsa-mir-340, hsa-mir-6747, hsa-mir-301b, hsa-mir-4726, hsa-mir-425, hsa-mir-10396a, hsa-mir-4498, hsa-mir-6846, hsa-mir-4758, hsa-mir-4796, hsa-mir-10400, hsa-mir-298, hsa-mir-6834, hsa-mir-6726, hsa-mir-378e, hsa-let-7i, hsa-mir-548al, hsa-mir-4750, hsa-mir-6803,
hsa-mir-7113, hsa-mir-20a, hsa-mir-4721, hsa-mir-15b, hsa-mir-711, hsa-mir-1322, hsa-mir-6133, hsa-mir-3130-2, hsa-mir-3689a, hsa-mir-10394, hsa-mir-4256, hsa-mir-6793, hsa-mir-571, hsa-mir-148b, hsa-mir-3180-3, hsa-mir-6855, hsa-mir-4519, hsa-mir-6786, hsa-mir-3941, hsa-mir-10397, hsa-mir-4258, hsa-mir-6774, hsa-mir-4444-1, hsa-mir-5706, hsa-mir-639,
hsa-mir-324, hsa-mir-3662, hsa-mir-4738, hsa-mir-548d-1, hsa-mir-7847, hsa-mir-3180-1, hsa-mir-4736, hsa-mir-103a-1, hsa-mir-4734, hsa-mir-4538, hsa-mir-1976, hsa-mir-18a, hsa-mir-6877, hsa-mir-378d-2, hsa-mir-6888, hsa-mir-6813, hsa-mir-4663, hsa-mir-29c, hsa-mir-3198-2, hsa-mir-191, hsa-mir-8085, hsa-mir-3136, hsa-mir-501, hsa-mir-4539, hsa-mir-937,
hsa-mir-5188, hsa-mir-6081, hsa-mir-3689e, hsa-mir-11401, hsa-mir-4695, hsa-mir-5191, hsa-mir-93, hsa-mir-4748, hsa-mir-12121, hsa-mir-1304, hsa-mir-1914, hsa-mir-548aw, hsa-mir-491, hsa-mir-6850, hsa-mir-8066, hsa-mir-802, hsa-mir-5585, hsa-mir-6838, hsa-mir-4479, hsa-mir-8055, hsa-mir-4800, hsa-mir-7-3, hsa-mir-3180-5, hsa-mir-6819, hsa-mir-6862-1,
hsa-mir-3165, hsa-mir-30a, hsa-mir-4642, hsa-mir-609, hsa-mir-4517, hsa-mir-130b, hsa-mir-6511b-1, hsa-mir-3194, hsa-mir-2682, hsa-mir-3649, hsa-mir-3143, hsa-mir-3137, hsa-mir-4667, hsa-mir-6839, hsa-mir-1537, hsa-mir-4741, hsa-mir-3654, hsa-mir-6505, hsa-mir-548l, hsa-mir-6796, hsa-mir-4442, hsa-mir-6816, hsa-mir-1227, hsa-mir-4677, hsa-mir-4771-2,
hsa-mir-4709, hsa-mir-33a, hsa-mir-4489, hsa-mir-4537, hsa-mir-3158-1, hsa-mir-762, hsa-mir-6754, hsa-mir-362, hsa-mir-4503, hsa-mir-1307, hsa-mir-580, hsa-mir-4664, hsa-mir-3064, hsa-mir-629, hsa-mir-3128, hsa-mir-1538, hsa-mir-4669, hsa-mir-6739, hsa-mir-4775, hsa-mir-6799, hsa-mir-6801, hsa-mir-339, hsa-mir-3150a, hsa-mir-6762, hsa-mir-28,
hsa-mir-6802, hsa-mir-4676, hsa-mir-3689b, hsa-mir-616, hsa-mir-6859-3, hsa-mir-4475, hsa-mir-149, hsa-mir-6751, hsa-mir-4458, hsa-mir-6833, hsa-mir-5697, hsa-mir-4781, hsa-mir-4440, hsa-mir-1178, hsa-mir-1306, hsa-mir-5690, hsa-mir-550a-1, hsa-mir-3181, hsa-mir-1255a, hsa-mir-4797, hsa-mir-597, hsa-mir-5094, hsa-mir-29b-2, hsa-mir-6748, hsa-mir-593,
hsa-mir-558, hsa-mir-769, hsa-mir-1236, hsa-mir-6894, hsa-mir-2110, hsa-mir-4769, hsa-mir-6745, hsa-mir-6871, hsa-mir-32, hsa-mir-4657, hsa-mir-548a-1, hsa-mir-6872, hsa-mir-4706, hsa-mir-4655, hsa-mir-6882, hsa-mir-3661, hsa-mir-7107, hsa-mir-1180, hsa-mir-4793, hsa-mir-548h-2, hsa-mir-3689c, hsa-mir-6719, hsa-mir-6866, hsa-mir-4423, hsa-mir-128-1,
hsa-mir-296, hsa-mir-4514, hsa-mir-4644, hsa-mir-4525, hsa-mir-3191, hsa-mir-7106, hsa-mir-1276, hsa-mir-9851, hsa-mir-3940, hsa-mir-532, hsa-mir-6806, hsa-mir-6840, hsa-mir-6890, hsa-mir-6807, hsa-mir-4515, hsa-mir-4526, hsa-mir-330, hsa-mir-24-1, hsa-mir-6791, hsa-mir-5004, hsa-mir-3657, hsa-mir-3157, hsa-mir-106b, hsa-mir-641, hsa-mir-7974,
hsa-let-7a-1, hsa-mir-7705, hsa-mir-6895, hsa-mir-640, hsa-mir-5088, hsa-mir-1244-1, hsa-mir-10395, hsa-mir-581, hsa-mir-3115, hsa-mir-6859-1, hsa-mir-6810, hsa-mir-6499, hsa-mir-6501, hsa-mir-635, hsa-mir-188, hsa-mir-492, hsa-mir-1296, hsa-mir-3190, hsa-mir-8072, hsa-mir-3944, hsa-mir-1471, hsa-mir-3916, hsa-mir-3127, hsa-mir-6514, hsa-mir-4530,
hsa-mir-6776, hsa-mir-4448, hsa-mir-4482, hsa-mir-27b, hsa-mir-6798, hsa-mir-3689f, hsa-mir-659, hsa-mir-4507, hsa-mir-1183, hsa-mir-7845, hsa-mir-3667, hsa-mir-423, hsa-mir-636, hsa-mir-3917, hsa-mir-4782, hsa-mir-6851, hsa-mir-4754, hsa-mir-130a, hsa-mir-3960, hsa-mir-3134, hsa-mir-101-2, hsa-mir-1825, hsa-mir-4687, hsa-mir-6767, hsa-mir-1285-1,
hsa-mir-4665, hsa-mir-12136, hsa-mir-2467, hsa-mir-4511, hsa-mir-4438, hsa-mir-4673, hsa-mir-4648, hsa-mir-5047, hsa-mir-6847, hsa-mir-4753, hsa-mir-6823, hsa-mir-6749, hsa-mir-4729, hsa-mir-877, hsa-mir-1539, hsa-mir-6511a-1, hsa-mir-181c, hsa-mir-4485, hsa-mir-658, hsa-mir-4690, hsa-mir-10393, hsa-mir-626, hsa-mir-4512, hsa-mir-4720, hsa-mir-6857,
hsa-mir-5695, hsa-mir-3618, hsa-mir-4639, hsa-mir-10399, hsa-mir-1277, hsa-mir-3193, hsa-mir-6732, hsa-mir-933, hsa-mir-6770-1, hsa-mir-548k, hsa-mir-10398, hsa-mir-6848, hsa-mir-619, hsa-mir-4751, hsa-mir-146b, hsa-mir-6770-3, hsa-mir-3681, hsa-mir-301a, hsa-mir-3146, hsa-mir-6759, hsa-mir-4747, hsa-mir-4716, hsa-mir-1302-2, hsa-mir-1291, hsa-mir-625,
hsa-mir-6529, hsa-mir-12135, hsa-mir-25, hsa-mir-21, hsa-mir-6750, hsa-mir-10392, hsa-mir-17, hsa-mir-1278, hsa-mir-7114, hsa-mir-103a-2, hsa-mir-8075, hsa-mir-6720, hsa-mir-3122, hsa-mir-638, hsa-mir-4691, hsa-mir-6773, hsa-mir-4307, hsa-mir-761, hsa-mir-5087, hsa-mir-3666, hsa-mir-6736

microRNA set: CHD2
